# GTPase binding (GO:0051020)

Organism: Caenorhabditis elegans
Source: WormEnrichr library Coexpression Predicted GO Molecular Function 2018
Set type: genes predicted for the term from their co-expression with genes already linked to it

Genes (136):
- aap-1 (SH2 domain-containing protein)
- abi-1 (SH3 domain-containing protein)
- acl-14 (Phospholipid/glycerol acyltransferase domain-containing protein)
- age-1 (Phosphatidylinositol 3-kinase age-1)
- aipl-1 (Anaphase-promoting complex subunit 4-like WD40 domain-containing protein)
- aka-1 (FYVE-type domain-containing protein)
- ari-2 (putative E3 ubiquitin-protein ligase ariadne-2)
- athp-2 (Bromodomain adjacent to zinc finger domain protein 1A)
- atx-3 (Ataxin-3 homolog)
- bath-41 (BTB and MATH domain-containing protein 41)
- C27D9.1 (F-box domain-containing protein)
- C53A5.17 (tRNA (guanine(37)-N(1))-methyltransferase)
- cdc-25.1 (M-phase inducer phosphatase cdc-25.1)
- cdk-11.1 (Cyclin-dependent kinase 11.1)
- cec-10 (Chromo domain-containing protein)
- ced-5 (Dedicator of cytokinesis protein 1)
- chl-1 (ATP-dependent DNA helicase chl-1)
- cit-1.1 (Cyclin-T1.1)
- clk-2 (Telomere length regulation protein clk-2)
- cpb-3 (Cytoplasmic polyadenylation element-binding protein 3)
- cpna-3 (VWFA domain-containing protein)
- csk-1 (Serine-threonine/tyrosine-protein kinase catalytic domain-containing protein;Tyrosine-protein kinase csk-1)
- cyb-2.1 (G2/mitotic-specific cyclin-B)
- cyb-2.2 (Cyclin N-terminal domain-containing protein)
- cyld-1 (ubiquitinyl hydrolase 1)
- daf-18 (Phosphatidylinositol 3,4,5-trisphosphate 3-phosphatase and dual-specificity protein phosphatase daf-18)
- daz-1 (DAZ protein 1)
- dcap-2 (m7GpppN-mRNA hydrolase dcap-2)
- dna-2 (DNA replication ATP-dependent helicase/nuclease DNA2)
- drsh-1 (Ribonuclease 3)
- dvc-1 (DNA-dependent metalloprotease dvc-1)
- ehbp-1 (EH domain-binding protein 1)
- exo-1 (Exonuclease 1)
- F36A2.9 (Lipase_GDSL domain-containing protein;SGNH_hydro domain-containing protein)
- F40F8.11 (NADAR domain-containing protein)
- F53H1.3 (UDENN domain-containing protein)
- F55A11.4 (EF-hand domain-containing protein)
- fcho-1 (FCH domain only protein 2)
- fem-2 (Protein phosphatase fem-2)
- fsn-1 (F-box/SPRY domain-containing protein 1)
- gck-2 (Mitogen-activated protein kinase kinase kinase kinase)
- gla-3 (C3H1-type domain-containing protein)
- gld-3 (Defective in germ line development protein 3)
- glp-1 (glp-1/Notch intracellular domain)
- gphr-1 (Golgi pH regulator)
- gtf-2E1 (HTH TFE/IIEalpha-type domain-containing protein)
- gtf-2H3 (General transcription factor IIH subunit 3)
- hpr-17 (uncharacterized protein)
- hpr-9 (Cell cycle checkpoint control protein;Cell cycle checkpoint protein hpr-9)
- hsf-1 (Heat shock transcription factor hsf-1)
- ikke-1 (Inhibitor of nuclear factor kappa-B kinase epsilon subunit homolog 1)
- ima-1 (Importin subunit alpha-1)
- ima-2 (Importin subunit alpha-2)
- inx-22 (Innexin)
- ipla-3 (Phospholipase A(2);phospholipase A2)
- jmjd-2 (Lysine-specific demethylase 4)
- K12D12.5 (RNase H domain-containing protein)
- kin-18 (Serine/threonine-protein kinase SULU)
- kin-4 (non-specific serine/threonine protein kinase)
- lag-1 (Suppressor of hairless protein homolog)
- lat-1 (Latrophilin-like protein 1)
- let-391 (C2H2-type domain-containing protein)
- lid-1 (AB hydrolase-1 domain-containing protein;Abhydrolase domain-containing protein lid-1)
- lin-54 (CRC domain-containing protein;Protein lin-54)
- mbk-2 (Dual specificity tyrosine-phosphorylation-regulated kinase mbk-2)
- mei-1 (Meiotic spindle formation protein mei-1)
- mel-11 (cGMP-dependent protein kinase interacting domain-containing protein)
- mel-26 (Protein maternal effect lethal 26;Protein roadkill)
- mes-4 (Histone-lysine N-methyltransferase mes-4)
- mex-1 (C3H1-type domain-containing protein)
- mex-5 (Zinc finger protein mex-5)
- mex-6 (Zinc finger protein mex-6)
- mig-32 (Polycomb group RING finger protein 3 homolog mig-32)
- mog-7 (GCF C-terminal domain-containing protein)
- mre-11 (Double-strand break repair protein mre-11)
- mtm-6 (Phosphatidylinositol-3,5-bisphosphate 3-phosphatase MTMR6;phosphatidylinositol-3,5-bisphosphate 3-phosphatase)
- mtm-9 (Myotubularin-related protein 9)
- nfx-1 (Transcriptional repressor NF-X1 homolog)
- nish-1 (PX domain-containing protein)
- nmy-2 (Myosin-11)
- nse-1 (Phorbol-ester/DAG-type domain-containing protein)
- num-1 (Numb-related protein 1;PID domain-containing protein)
- oma-2 (CCCH-type zinc finger protein oma-2)
- ooc-3 (Chloride channel CLIC-like protein 1)
- pak-2 (Serine/threonine-protein kinase pak-2)
- par-3 (PDZ domain-containing protein;Partitioning defective protein 3)
- pgap-1 (GPI inositol-deacylase)
- pie-1 (Pharynx and intestine in excess protein 1)
- pig-1 (Maternal embryonic leucine zipper kinase)
- polq-1 (DNA polymerase theta)
- pos-1 (RNA-binding protein pos-1)
- pptr-2 (Serine/threonine protein phosphatase 2A regulatory subunit)
- ptc-1 (Protein patched homolog 1;SSD domain-containing protein)
- puf-3 (PUM-HD domain-containing protein)
- puf-6 (Pumilio domain-containing protein 6)
- puf-7 (Pumilio domain-containing protein 7)
- ran-5 (RanBD1 domain-containing protein)
- rbg-3 (Rab-GAP TBC domain-containing protein)
- rcor-1 (REST corepressor rcor-1)
- rga-3 (Rho-GAP domain-containing protein)
- rnp-8 (RRM domain-containing protein)
- rom-4 (Peptidase S54 rhomboid domain-containing protein;Rhomboid-like protein)
- rtel-1 (Regulator of telomere elongation helicase 1 homolog)
- samp-1 (Transmembrane protein 201 homolog)
- sel-5 (Serine/threonine-protein kinase sel-5)
- slfl-5 (Tr-type G domain-containing protein)
- snpc-1.2 (SNAPc (Small Nuclear RNA Activating Complex) homolog)
- spk-1 (Serine/threonine-protein kinase spk-1)
- spn-4 (RRM domain-containing protein)
- sqv-3 (Xylosylprotein 4-beta-galactosyltransferase)
- str-214 (Serpentine receptor class r-10)
- strd-1 (STE20-related kinase adapter protein strd-1)
- sup-17 (Disintegrin and metalloproteinase domain-containing protein 10 homolog)
- tbc-2 (PH domain-containing protein)
- tbc-20 (Rab-GAP TBC domain-containing protein)
- tbp-1 (TATA-box-binding protein)
- tdc-1 (Tyrosine decarboxylase)
- tdpt-1 (5'-tyrosyl-DNA phosphodiesterase)
- tsp-12 (Tetraspanin-12)
- unc-71 (Disintegrin and metalloproteinase domain-containing protein unc-71)
- usp-46 (Ubiquitin carboxyl-terminal hydrolase 46)
- vab-1 (Ephrin receptor 1)
- vps-29 (Vacuolar protein sorting-associated protein 29)
- W02F12.4 (Exonuclease domain-containing protein)
- wago-1 (Argonaute protein wago-1)
- wdr-4 (tRNA (guanine-N(7)-)-methyltransferase non-catalytic subunit)
- wee-1.3 (Membrane-associated tyrosine- and threonine-specific cdc2-inhibitory kinase wee-1.3)
- wht-7 (ABC transporter domain-containing protein)
- xpf-1 (DNA repair endonuclease XPF)
- Y52B11A.3 (Cytochrome-b5 reductase;cytochrome-b5 reductase)
- Y57G11C.33 (Ras modification protein ERF4)
- zer-1 (Zyg eleven-related protein 1)
- zipt-11 (Zinc transporter ZIP11)
- zipt-7.1 (Zinc transporter zipt-7.1)
- ZK973.1 (S1 motif domain-containing protein)
- zyg-11 (Early embryogenesis protein zyg-11)
